# Usher syndrome type 1B

Organism: Homo sapiens
Source: GenCC gene-disease validity submissions

Genes (1):
- MYO7A (myosin VIIA): strong (autosomal recessive, Labcorp Genetics (formerly Invitae)) PMID:8900236 PMID:16963483; definitive (autosomal recessive, G2P)

Identifier: MONDO:0700087
